microRNA set: intronic transcription regulatory region sequence-specific DNA binding (GO:0001161)
Species: Mus musculus
Database: miEAA, GO Annotations indirect mature

microRNAs (10):
mmu-miR-127-3p, mmu-miR-205-5p, mmu-miR-26a-5p, mmu-miR-3084-3p, mmu-miR-34a-5p, mmu-miR-34b-5p, mmu-miR-34c-5p, mmu-miR-5110, mmu-miR-712-5p, mmu-miR-9-5p
